Set: adenocarcinoma; lung neoplasms; neoplasm of lung
Species: Homo sapiens
Database: Harmonizome dataset GAD Gene-Disease Associations
Description: disease cluster belonging to disease group cancer (Genetic Association Database)
Set type: disease
Association: gene-disease associations curated from genetic association studies
Measurement: genetic association by data aggregation from genome-wide association and other genetic association studies

Genes (16):
ALK, CHRNA3, CHRNA5, CLPTM1L, CYP1A1, CYP2E1, EGFR, EML4, GSTM1, HLA-A, HLA-B, KRAS, STK11, TERT, TP63, XRCC1
